Organism: Mus musculus
Source: Alliance of Genome Resources curated wild-type expression
Aspect: anatomical structure

Genes expressed here (18):
- Gpd1 (glycerol-3-phosphate dehydrogenase 1 (soluble)): (TS21, RNA in situ)
- Esr1 (estrogen receptor 1 (alpha)): (TS23, immunohistochemistry) PMID:37335379
- Col4a1 (collagen, type IV, alpha 1): (TS20, immunohistochemistry) PMID:37335379; (TS23, immunohistochemistry) PMID:37335379
- Lhx1 (LIM homeobox protein 1): (TS23, RNA in situ)
- Cdkn1a (cyclin dependent kinase inhibitor 1A): (TS21, RNA in situ)
- Pgr (progesterone receptor): (TS23, immunohistochemistry) PMID:37335379
- Slc27a2 (solute carrier family 27 (fatty acid transporter), member 2): (TS21, RNA in situ)
- Gja1 (gap junction protein, alpha 1): (TS23, RNA in situ)
- Igfbp7 (insulin-like growth factor binding protein 7): (TS21, RNA in situ)
- Npnt (nephronectin): (TS23, RNA in situ)
- Cdh4 (cadherin 4): (TS23, RNA in situ)
- Fgf15 (fibroblast growth factor 15): (TS23, RNA in situ)
- Lama1 (laminin, alpha 1): (TS20, RNA in situ)
- Cthrc1 (collagen triple helix repeat containing 1): (TS20, RNA in situ)
- Acaa1b (acetyl-Coenzyme A acyltransferase 1B): (TS21, RNA in situ)
- Clp1 (CLP1, cleavage and polyadenylation factor I subunit): (TS20, RNA in situ)
- Egfl6 (EGF-like-domain, multiple 6): (TS21, RNA in situ)
- Ano1 (anoctamin 1, calcium activated chloride channel): (TS23, RNA in situ)

Structure: cranial mesonephric tubule of male
Identifier: EMAPA:30528
Parent terms: part of mesonephric tubule of male
Child terms with annotated genes: mesonephric glomerulus of male (2); rest of cranial mesonephric tubule of male (4)
